Organism: Homo sapiens
Source: HGNC gene groups

Members (1):
- SAMM50

Further genes annotated to more specific terms (3):
MTX3, MTX2, MTX1

Gene group: Mitochondrial sorting and assembly machinery complex
The SAM complex is an evolutionary conserved machinery, involved in the sorting and assembly of β-barrel proteins into the outer mitochondrial membrane. References: PMID:20111053.
Identifier: HGNC group 1685
Parent terms: subgroup of Mitochondrial intermembrane space bridging complex
Child terms with annotated genes: Metaxins (MTX) (3)
